Organism: Homo sapiens
Source: ChEA3 tissue library, retina
Content: genes co-expressed with the factor in samples of this tissue

Co-expressed genes (300):
MTND2P6, MTND6P7, MTATP6P4, SMR3A, WDR87, LRTM3, GPR4, TAF1L, ANKRD20A8P, MTCO3P7, KRTAP21-1, RP11-65B23.3, ATP1B4, MTND6P17, NR5A2, PRKCH, ICAM2, MTCO3P13, IL2RG, C6, C16orf54, NOS3, ITGAD, ERICH3, IFI27,
CYP2C9, MTATP6P7, SLC17A4, PRLHR, RP11-684B20.1, CD1A, HEMGN, RP1-217P22.2, MTND2P23, LCP2, SHC4, SIGLEC10, P2RY13, R3HDM2P2, OAS2, CEACAM20, C5AR1, TMPRSS11BNL, TPO, ZFP36, ROCK1P1, GBP4, GLIPR1L2, PAX1, UGT2B15,
RP11-74M13.4, OLA1P3, MTND1P26, TAL1, CTLA4, RP11-526A4.1, HLA-DQB1, DYNAP, REXO1L1P, WFDC11, SHROOM4, MAB21L3, GLRA3, NHSL2, AC018717.2, SRARP, MTATP6P19, SLAMF6, OR4F13P, MYCT1, OR2T34, ADCY10, MTND5P32, SLC9A4, RP11-455G16.1,
MDH1B, HMGB1P17, MAB21L4, CNR2, CYSLTR1, HLA-DPA1, WDR93, LCT, MTCO1P51, IRAG2, ACKR2, MTND4P34, PARP15, AL138479.3, SPINK1, EIF3EP2, PTPRC, MTND4P4, ADAM29, SPATA31D1, TOPAZ1, C4orf36, ALPK1, ACSM2B, ATP5F1AP10,
CTC-281F24.3, BEST3, SLFN12L, PECAM1, IL23R, RP4-701O16.5, BP-21201H5.1, KCNJ15, NF1P1, ANKRD20A19P, CLEC4E, OLR1, MTCO3P31, GYPA, RP11-813B8.1, GNRHR2, ANKRD26P1, MTND2P13, TNFRSF9, HLA-DRB3, ABCC9, ANKRD20A3P, DNAJB8, MUC3A, OR11A1,
OFCC1, AL356289.1, FCRL5, EPB41L4A, KRTAP5-11, CCL3, SULT1B1, ECSCR, TRPM8, MTCO2P12, NECTIN4-AS1, HLA-F, TMEM212, MTND1P15, SERPINA13P, SHISA9, C4BPB, POTEC, RP11-574M7.1, CD40LG, KCNE4, CD84, CFP, ATP9B, CYP4F11,
MTND1P3, MOBP, TOGARAM2, HTN3, FSIP2, MOSPD2, XAF1, MCOLN2, CCDC144A, TAC4, RP11-159F24.2, CXCL9, FAM47E, FASLG, CD93, ARHGAP15, CARM1LP, LRTOMT, MYLK3, LMO2, APOL4, CFAP54, MYRFL, AC079248.1, MTCO1P7,
LMNTD1, CCDC122, FGD5, FAM153B, GRAMD4P3, TMEM182, AC079753.4, HTN1, CYP4F8, ATP10B, TNIP3, VWA3B, CCT6B, POU2AF1, CPN2, IFIT2, OR51P1P, C10orf53, ANKLE1, OR51Q1, DRC5, ZSCAN30, ORC4, RP4-569D19.5, PDE11A,
CCDC169, AKR1B15, NUCLEOLINP2, GSTO2, ZNF366, AC008565.1, SSX2, FBXO15, NEFMP1, DUX4, NAALADL2, AL023806.1, DNAH3, EPPIN, KLRD1, SIGLECL1, BMS1P17, MTND1P8, KLHL33, RP11-153M7.3, AC004980.9, RPL3L, SPTLC3, LIMS3, MTND2P20,
CYP46A1, SHE, HELB, MTCYBP16, MORC4, PPIAL4G, REL, MYORG, GABRA4, GIMAP1, BTNL9, TCAF2, L2HGDH, ITGAM, BTNL8, FCGR2C, WTIP, HNRNPA1P54, UTS2B, TBC1D8B, ZC3H11D, AC069542.1, RP11-402K9.1, MTND1P22, ACTR3BP2,
KIR3DX1, HLA-DRB1, RP11-44F14.1, HERC2P8, RGS13, PCDHA4, CD34, ZNF44, OPHN1, MTND5P3, CALHM5, TAT, ZNF670-ZNF695, PATE4, NFX1, SULT2A1, THUMPD1, CFAP69, ACSM2A, PLEKHD1, ANXA13, MTND5P8, ZNF571, OR2T27, NADSYN1,
RP11-167N24.3, AC016712.1, SLC35E3, ATAD3C, SPATA6L, OR10T1P, ANKRD36BP2, MS4A6A, FTO, WDPCP, ZNF675, FGF13, HHLA1, SCIN, HERC2P5, LDHAL6CP, OR7A5, UPK1A, SPC25, COL28A1, MUC17, OR10H4, BCL6B, WHAMMP2, SLCO4C1

Transcription factor: ERG (ETS transcription factor ERG)
